Set: PMC5291205-srep41905-s3.xlsx-LPS Datasets gmx-Unnamed 13 IRF6
Species: Homo sapiens
Database: Enrichr library Rummagene transcription factors
Study: PMC5291205
Set type: gene sets mined from supplementary tables of open-access papers
Resource: https://rummagene.com/

Genes (184):
ABL2, ACOD1, ACSL1, ADM, ADRB2, ADTRP, AQP9, AREG, ARL5B, ATP2B1, B3GNT2, BCL2A1, BIRC3, BTG2, CAMK1G, CASP4, CASP5, CCL15, CCL18, CCL20, CCL23, CCL3, CCL3L1, CCL3L3, CCL4,
CCL4L1, CCL4L2, CCNB1, CCR7, CCRL2, CD274, CD83, CDK1, CFLAR, CHAC1, CSRNP1, CXCL1, CXCL2, CXCL3, CYB5D1, DCUN1D3, DDIT4, DDX5, DENND4A, DENND5A, DNAAF1, DNAJB4, DRAM1, DUSP1, DUSP2,
DUSP5, DYRK3, E2F7, EDN1, EGR1, EIF1B, ELOVL7, ETS2, F8, FFAR2, FJX1, FNIP2, FOSL1, G0S2, GADD45A, GADD45B, GCH1, GEM, GPR84, HECW2, HNRNPC, HNRNPCL1, HNRNPCL2, HNRNPCL4, ICAM1,
ICAM4, ID2, IER3, IL10, IL12B, IL15RA, IL18, IL1A, IL1B, IL23A, IL2RA, IL36G, IL6, INHBA, JUN, KANK1, KDM6B, LAMB3, LAMP3, LDLRAD4, LRRC8C, MAFF, MAP3K4, MAP3K8, MFSD2A,
MGAM, MMP7, MSANTD3, NAF1, NEDD4L, NEMP1, NFATC1, NFKB1, NFKBIA, NFKBID, NFKBIZ, NIPAL4, NLRP3, NOCT, NUP58, OTUD1, OTUD4, PDSS1, PELI1, PHLDA2, PIK3AP1, PIM2, PIM3, PLAUR, PLD1,
PLEK, PLEKHF2, PLK3, PMAIP1, PNPLA1, POLR1F, PPP1R15A, PPP1R15B, PSMA6, PTGS2, PTP4A1, PTX3, RAB33A, RAPGEF2, RASGEF1B, RBM17, REL, RHOH, RIPK2, RND1, RPGR, RYBP, SAV1, SELENOK, SERPINB8,
SFMBT2, SFR1, SGMS1, SGPP2, SIAH2, SLAMF7, SLC7A5, SNX9, SOCS3, SOD2, STARD4, STARD8, STAT5A, STK26, TAF9, TIFA, TJP2, TLCD3A, TMEM88, TNF, TNFAIP2, TNFAIP3, TNFAIP6, TNIP3, TP53BP2,
TPD52, TXN, UAP1, UBE2J1, USP12, XBP1, YRDC, ZC3H12A, ZNF697
